Gene list: cellular response to ph
Species: Homo sapiens
Database: Harmonizome dataset GO Biological Process Annotations 2015
Description: Any process that results in a change in state or activity of a cell (in terms of movement, secretion, enzyme production, gene expression, etc.) as a result of a pH stimulus. pH is a measure of the acidity or basicity of an aqueous solution. (Gene Ontology, GO_0071467)
Link: http://amigo.geneontology.org/amigo/term/GO:0071467
Set type: biological process

Genes (17):
ASIC1, RAB11B, GPR68, KCNK18, ASIC2, INSRR, HYAL1, GPLD1, RAB11FIP5, HVCN1, GNA11, CHP1, SLC9A1, KCNK4, PKD2L1, NOX1, PKD1L3
